skeletal muscle tissue regeneration
Canis lupus familiaris, Gene Ontology annotations

The regrowth of skeletal muscle tissue to repair injured or damaged muscle fibers in the postnatal stage.

Identifier: GO:0043403
Parent terms: is a tissue regeneration
Child terms with annotated genes: skeletal muscle satellite cell maintenance involved in skeletal muscle regeneration (1); myoblast migration involved in skeletal muscle regeneration (4); myotube differentiation involved in skeletal muscle regeneration (4)
Aspect: biological process
Evidence codes: IEA electronic annotation

Genes annotated directly: involved in, IEA (5):
- CFLAR (CASP8 and FADD like apoptosis regulator)
- MYOD1 (myogenic differentiation 1)
- MYMX (myomixer, myoblast fusion factor)
- HDGFL2 (HDGF like 2)
- MSTN (myostatin)

Further genes annotated to more specific terms (7):
- A0A8I3Q4R3
- AKIRIN1 (akirin 1)
- ANXA1 (annexin A1)
- CD9 (CD9 molecule)
- PTGFRN (prostaglandin F2 receptor inhibitor)
- SELENON (selenoprotein N)
- TMEM182 (transmembrane protein 182)
